Relations of Homo sapiens SNRNP200 in curated interaction databases, through Pathway Commons

SNRNP200 interacts with AAR2 (IntAct/BioGRID) [PMID 22939629, 26186194, 26344197, 28514442, 28515276, 28561026 and 1 more]; ACE2 (BioGRID) [PMID 36057605]; ACTC1 (BioGRID) [PMID 30890647]; ADRM1 (IntAct) [PMID 24811749]; AGO1 (IntAct) [PMID 17932509]; AGR2 (BioGRID) [PMID 30575818]; AGRN (BioGRID) [PMID 29872149]; AHCYL1 (BioGRID) [PMID 35831314]; ANKRD55 (BioGRID) [PMID 31620119]; ANO7 (BioGRID) [PMID 32176628]; APC (BioGRID) [PMID 20936779]; AQR (IntAct) [PMID 28502770]; AR (BioGRID) [PMID 32814769, 35785414]; ARID3A (BioGRID) [PMID 35831314]; ARL4D (BioGRID) [PMID 35844135]; ARMC7 (IntAct) [PMID 33509932]; ATF1 (BioGRID) [PMID 29884807, 35271311]; ATP1A1 (BioGRID) [PMID 35681168]; ATXN3 (BioGRID) [PMID 30455355]; BAG5 (BioGRID) [PMID 32850835]; BAP1 (BioGRID) [PMID 35446349]; BARD1 (BioGRID) [PMID 22990118]; BCAS2 (IntAct/BioGRID) [PMID 22939629, 25849387, 28502770, 33961781]; BGLT3 (BioGRID) [PMID 32347575]; BIRC3 (BioGRID) [PMID 30948266].
SNRNP200 interacts with BMI1 (IntAct/BioGRID) [PMID 34316702]; BOD1L1 (BioGRID) [PMID 35831314]; BPTF (BioGRID) [PMID 26344197]; BRCA1 (BioGRID) [PMID 22990118, 26831064]; BRD4 (BioGRID) [PMID 30554943, 31239290]; BRD7 (BioGRID) [PMID 30940648]; BTF3 (BioGRID) [PMID 33644029]; BUD13 (IntAct) [PMID 33509932]; BUD31 (IntAct) [PMID 28502770]; C1orf131 (BioGRID) [PMID 26472760]; C9orf78 (BioGRID) [PMID 26472760, 35241646, 35271311]; CAND1 (IntAct/BioGRID) [PMID 21145461]; CASC3 (IntAct) [PMID 28502770]; CASP4 (IntAct) [PMID 17353931]; CAVIN1 (BioGRID) [PMID 35831314]; CCDC8 (BioGRID) [PMID 24711643]; CCNF (BioGRID) [PMID 36114006]; CD274 (BioGRID) [PMID 36376293]; CD2BP2 (IntAct/BioGRID) [PMID 17353931, 22939629, 26344197, 27173435, 28514442, 28561026 and 3 more]; CDC14A (BioGRID) [PMID 28675297]; CDC40 (IntAct) [PMID 28502770]; CDC5L (IntAct/BioGRID) [PMID 17332742, 20467437, 22939629, 28502770, 29395067, 33509932 and 1 more]; CDCA5 (BioGRID) [PMID 31010829]; CDH5 (IntAct/BioGRID) [PMID 28514442]; CDKN1A (BioGRID) [PMID 23443559].
SNRNP200 interacts with CFTR (IntAct) [PMID 31324722, 36012204]; CHD3 (BioGRID) [PMID 28977666]; CHD4 (BioGRID) [PMID 28977666]; CHMP1B (IntAct/BioGRID/HPRD) [PMID 16730941]; CHMP4B (BioGRID) [PMID 31586073]; CHMP4C (BioGRID) [PMID 31586073]; CIAO1 (IntAct) [PMID 17353931]; CIC (BioGRID) [PMID 29844126]; CIT (BioGRID) [PMID 31586073]; CMTR1 (BioGRID) [PMID 30320910]; COIL (BioGRID) [PMID 34079125]; COPS2 (BioGRID) [PMID 35831314]; COPS3 (BioGRID) [PMID 35831314]; COPS5 (IntAct/BioGRID) [PMID 21145461, 35831314]; COPS6 (BioGRID) [PMID 35831314]; CPSF6 (BioGRID) [PMID 35271311]; CPT1A (BioGRID) [PMID 22939629]; CREBBP (BioGRID) [PMID 32238831]; CRIPT (IntAct) [PMID 33509932]; CRNKL1 (IntAct/BioGRID) [PMID 22939629, 28502770, 33509932, 35831314]; CRY1 (IntAct) [PMID 23133559]; CRY2 (BioGRID) [PMID 25756610]; CSAG1 (IntAct) [PMID 32761762]; CSAG2 (IntAct) [PMID 32761762]; CSAG3 (IntAct) [PMID 32761762].
SNRNP200 interacts with CTNNBL1 (BioGRID) [PMID 35831314]; CUL2 (IntAct/BioGRID) [PMID 21145461]; CUL3 (IntAct/BioGRID) [PMID 21145461, 35563538]; CUL4A (BioGRID) [PMID 32235678]; CUL5 (IntAct/BioGRID) [PMID 21145461]; CUL7 (BioGRID) [PMID 24711643]; CUL9 (BioGRID) [PMID 33705438]; CWC15 (IntAct/BioGRID) [PMID 28502770, 33509932, 35831314]; CWC22 (IntAct) [PMID 28502770, 33509932]; CWC27 (IntAct) [PMID 33509932]; DCPS (BioGRID) [PMID 29478914]; DCUN1D1 (IntAct/BioGRID) [PMID 21145461]; DDB1 (BioGRID) [PMID 35831314]; DDRGK1 (BioGRID) [PMID 32807901]; DDX17 (HPRD) [PMID 15848144]; DDX21 (BioGRID) [PMID 35271311]; DDX23 (IntAct/BioGRID/HPRD) [PMID 15848144, 26186194, 26344197, 28514442, 33961781, 34079125 and 1 more]; DDX39B (BioGRID) [PMID 35831314]; DDX41 (IntAct) [PMID 25920683]; DDX5 (HPRD) [PMID 15848144]; DHX15 (BioGRID) [PMID 26344197]; DHX16 (IntAct) [PMID 33509932]; DHX38 (BioGRID) [PMID 25849387]; DHX40 (BioGRID) [PMID 34079125]; DHX8 (IntAct/BioGRID) [PMID 28502770, 34079125].
SNRNP200 interacts with DHX9 (HPRD) [PMID 15848144]; DISC1 (IntAct) [PMID 31413325]; DNAAF10 (BioGRID) [PMID 28561026]; DNAJC17 (BioGRID) [PMID 33957083, 35271311]; DOT1L (BioGRID) [PMID 35850772]; DPF3 (BioGRID) [PMID 26582913]; DUSP16 (IntAct/BioGRID) [PMID 28330616]; DUSP2 (BioGRID) [PMID 28675297]; DUSP26 (BioGRID) [PMID 28675297]; DUX4 (IntAct/BioGRID) [PMID 26816005]; EAPP (IntAct/BioGRID) [PMID 26186194, 28514442, 28561026, 33961781]; ECD (IntAct/BioGRID) [PMID 28514442, 28561026, 33961781]; ECPAS (IntAct) [PMID 24811749]; ECT2 (BioGRID) [PMID 22990118, 31586073]; EED (BioGRID) [PMID 24457600]; EEF1A1 (BioGRID) [PMID 35831314]; EEF1D (BioGRID) [PMID 35831314]; EEF1G (BioGRID) [PMID 35831314]; EFTUD2 (IntAct/BioGRID/HPRD) [PMID 9774689, 12403470, 15848144, 16723661, 22939629, 25263594 and 9 more]; EIF4A3 (IntAct/BioGRID) [PMID 23084401, 28502770]; ELAVL1 (HPRD) [PMID 15848144]; ELP3 (BioGRID) [PMID 22863883]; EMD (BioGRID) [PMID 23443559]; EP300 (BioGRID) [PMID 30110629]; EPB41 (IntAct) [PMID 17353931].
SNRNP200 interacts with ERCC8 (BioGRID) [PMID 34581821]; ERG (BioGRID) [PMID 24591637]; EWSR1 (BioGRID) [PMID 29884807]; EZH2 (BioGRID) [PMID 24457600]; FAM50A (BioGRID) [PMID 35271311]; FANCD2 (BioGRID) [PMID 31180492]; FBL (HPRD) [PMID 15848144]; FBP1 (BioGRID) [PMID 32041737]; FBXO6 (BioGRID) [PMID 22268729]; FBXW7 (BioGRID) [PMID 33658012]; FERMT3 (IntAct/BioGRID) [PMID 26496610]; FGF11 (BioGRID) [PMID 28027390]; FN1 (BioGRID) [PMID 19738201]; FOXC1 (BioGRID) [PMID 34551306]; FOXG1 (IntAct/BioGRID) [PMID 25609649]; FOXK2 (IntAct/BioGRID) [PMID 25609649]; FOXM1 (IntAct/BioGRID) [PMID 25609649]; FOXQ1 (IntAct/BioGRID) [PMID 25609649]; FUS (IntAct/BioGRID) [PMID 27460707, 29884807, 35271311]; FYN (IntAct/BioGRID) [PMID 31980649]; FZR1 (BioGRID) [PMID 33306668]; G3BP1 (IntAct) [PMID 34901782]; G3BP2 (IntAct) [PMID 34901782]; GABARAP (IntAct) [PMID 20562859]; GABARAPL1 (IntAct) [PMID 20562859].
SNRNP200 interacts with GABARAPL2 (IntAct) [PMID 20562859]; GATA4 (BioGRID) [PMID 35182466]; GCFC2 (IntAct/BioGRID) [PMID 26186194, 28514442, 33961781]; GNMT (IntAct/BioGRID) [PMID 32296183]; GPBP1L1 (IntAct/BioGRID) [PMID 28514442]; GPKOW (IntAct) [PMID 33509932]; GPR156 (IntAct/BioGRID) [PMID 28514442]; GPS1 (BioGRID) [PMID 35831314]; GRB2 (IntAct/BioGRID) [PMID 18230642, 18624398]; GRB7 (BioGRID) [PMID 34718347]; GRWD1 (BioGRID) [PMID 29991511]; GTF3C3 (BioGRID) [PMID 35831314]; H1-10 (HPRD) [PMID 15848144]; H1-2 (HPRD) [PMID 15848144]; H4C1 (BioGRID) [PMID 30804502]; H4C11 (BioGRID) [PMID 30804502]; H4C12 (BioGRID) [PMID 30804502]; H4C13 (BioGRID) [PMID 30804502]; H4C14 (BioGRID) [PMID 30804502]; H4C15 (BioGRID) [PMID 30804502]; H4C16 (BioGRID) [PMID 30804502]; H4C2 (BioGRID) [PMID 30804502]; H4C3 (BioGRID) [PMID 30804502]; H4C4 (BioGRID) [PMID 30804502]; H4C5 (BioGRID) [PMID 30804502].
SNRNP200 interacts with H4C6 (BioGRID) [PMID 30804502]; H4C8 (BioGRID) [PMID 30804502]; H4C9 (BioGRID) [PMID 30804502]; HADHA (BioGRID) [PMID 35831314]; HADHB (BioGRID) [PMID 35831314]; HDAC5 (BioGRID) [PMID 21081666]; HEXIM1 (BioGRID) [PMID 29845934]; HIF1A (BioGRID) [PMID 27320910]; HMGB1 (IntAct/BioGRID) [PMID 29721183]; HNRNPA1 (BioGRID/HPRD) [PMID 15848144, 22446626, 25849387, 35831314]; HNRNPA2B1 (BioGRID/HPRD) [PMID 15848144, 35831314]; HNRNPA3 (HPRD) [PMID 15848144]; HNRNPC (BioGRID/HPRD) [PMID 15848144, 22939629, 35831314]; HNRNPK (HPRD) [PMID 15848144]; HNRNPL (HPRD) [PMID 15848144]; HNRNPM (BioGRID) [PMID 35831314]; HNRNPR (BioGRID/HPRD) [PMID 15848144, 22939629]; HNRNPU (BioGRID/HPRD) [PMID 15848144, 22939629, 35831314]; HSF1 (BioGRID) [PMID 36339263]; HSP90AA1 (IntAct/BioGRID) [PMID 19875381]; HSPA5 (BioGRID) [PMID 35831314]; HSPB1 (IntAct/BioGRID) [PMID 25277244]; HTRA4 (IntAct/BioGRID) [PMID 31470122]; HUWE1 (BioGRID) [PMID 22939629, 35831314]; IFI44L (HPRD) [PMID 15848144].
SNRNP200 interacts with IKBKE (IntAct) [PMID 17353931]; IPO4 (BioGRID) [PMID 35831314]; IRAK1 (BioGRID) [PMID 21903422]; IRAK2 (IntAct/BioGRID) [PMID 21903422]; ISG15 (BioGRID) [PMID 16009940, 33024031]; ITGA4 (BioGRID) [PMID 22623428]; JUN (IntAct) [PMID 25609649]; KCTD9 (BioGRID) [PMID 36055981]; KDF1 (BioGRID) [PMID 32239614]; KHDRBS1 (BioGRID) [PMID 35831314]; KIAA1143 (IntAct/BioGRID) [PMID 28514442, 33961781, 35271311]; KIF14 (BioGRID) [PMID 31586073]; KIF20A (BioGRID) [PMID 31586073]; KIF23 (BioGRID) [PMID 31586073]; KIFBP (BioGRID) [PMID 35831314]; KIN (BioGRID) [PMID 24140279]; KPNA3 (BioGRID) [PMID 35831314]; KPNA6 (BioGRID) [PMID 35831314]; KPNB1 (BioGRID) [PMID 35831314]; L1TD1 (IntAct) [PMID 25702638]; LCOR (IntAct) [PMID 35914814]; LGR4 (BioGRID) [PMID 24639526]; LIN28A (IntAct) [PMID 34816099]; LMNB1 (BioGRID) [PMID 35271311]; LOXL2 (BioGRID) [PMID 31409639].
SNRNP200 interacts with LRRC31 (BioGRID) [PMID 33005030]; LRRC59 (BioGRID) [PMID 32788342]; LRRK2 (IntAct) [PMID 31046837]; LSM2 (BioGRID) [PMID 29395067]; LSM4 (BioGRID) [PMID 29395067]; LSM8 (IntAct/BioGRID) [PMID 22365833]; LTV1 (BioGRID) [PMID 35831314]; LUC7L2 (BioGRID) [PMID 26344197]; MACROH2A1 (BioGRID) [PMID 35831314]; MAGOH (IntAct/BioGRID) [PMID 23084401]; MAGOHB (IntAct) [PMID 28502770]; MAP1B (BioGRID) [PMID 35831314]; MAP1LC3A (IntAct) [PMID 20562859]; MAPT (IntAct) [PMID 26269332]; MATR3 (BioGRID) [PMID 25849387, 29511296, 29884807, 35831314]; MAU2 (BioGRID) [PMID 31010829]; MCC (IntAct/BioGRID) [PMID 17353931]; MCM2 (BioGRID) [PMID 25963833]; MCM5 (BioGRID) [PMID 25963833]; MED12 (BioGRID) [PMID 26344197]; MEGF10 (IntAct/BioGRID/HPRD) [PMID 12421765]; MEN1 (BioGRID) [PMID 35850772]; MEPCE (BioGRID) [PMID 17643375, 29845934]; METTL14 (IntAct/BioGRID) [PMID 29507755, 36597993]; METTL3 (IntAct/BioGRID) [PMID 29507755].
SNRNP200 interacts with MEX3C (IntAct) [PMID 22863774]; MKI67 (IntAct/BioGRID/HPRD) [PMID 15848144, 26949251]; MSH2 (BioGRID) [PMID 35831314]; MTF1 (BioGRID) [PMID 28416769]; MYC (IntAct/BioGRID) [PMID 17314511, 17353931, 29467282, 30415952, 35013218, 36424410]; MYCN (BioGRID) [PMID 35013218]; NAA40 (BioGRID) [PMID 33916271]; NCAPD3 (IntAct) [PMID 29028794]; NCBP1 (IntAct) [PMID 32960270]; NCBP2 (IntAct) [PMID 32960270]; NCBP3 (IntAct) [PMID 32960270]; NCL (BioGRID/HPRD) [PMID 15848144, 27049334]; NDN (IntAct/BioGRID) [PMID 32529326]; NEK4 (IntAct/BioGRID) [PMID 25798074]; NFX1 (BioGRID) [PMID 31059266]; NIPBL (BioGRID) [PMID 31010829]; NOLC1 (HPRD) [PMID 15848144]; NONO (HPRD) [PMID 12403470, 15848144]; NOP2 (HPRD) [PMID 15848144]; NPM1 (BioGRID/HPRD) [PMID 15848144, 35831314]; NR2C2 (BioGRID) [PMID 30463901]; NT5C2 (BioGRID) [PMID 35831314]; NTRK1 (BioGRID) [PMID 25921289]; NUDCD1 (IntAct) [PMID 29021621]; NUDCD2 (BioGRID) [PMID 32665550].
SNRNP200 interacts with NUP43 (BioGRID) [PMID 37689310]; NUPR1 (BioGRID) [PMID 32780723]; OBSL1 (BioGRID) [PMID 24711643]; PABPC1 (BioGRID) [PMID 22939629]; PARP1 (HPRD) [PMID 15848144]; PDCD7 (BioGRID) [PMID 22939629]; PDS5A (BioGRID) [PMID 31010829]; PFKL (BioGRID) [PMID 35831314]; PHAX (BioGRID) [PMID 35831314]; PHB1 (BioGRID) [PMID 27025967]; PHF5A (IntAct) [PMID 33509932]; PHF6 (BioGRID) [PMID 22720776]; PHLPP1 (BioGRID) [PMID 33397691]; PIAS1 (HPRD) [PMID 15848144]; PIH1D1 (BioGRID) [PMID 28515276]; PIN1 (BioGRID) [PMID 16055720]; PINK1 (BioGRID) [PMID 31300519]; PLEKHA2 (BioGRID) [PMID 19786618]; PLEKHA4 (BioGRID) [PMID 31091453]; PLRG1 (IntAct) [PMID 28502770, 33509932]; POC5 (IntAct) [PMID 35709258]; POLR2B (BioGRID) [PMID 35831314]; POLR2H (BioGRID) [PMID 22863883]; PPIH (BioGRID) [PMID 35831314]; PPIL1 (IntAct) [PMID 28502770].
SNRNP200 interacts with PPIL2 (IntAct) [PMID 33509932]; PPP1R16B (IntAct/BioGRID) [PMID 30021884]; PPP5C (IntAct/BioGRID) [PMID 28330616]; PRC1 (BioGRID) [PMID 31586073]; PRKAB1 (IntAct/BioGRID) [PMID 17353931]; PRKDC (HPRD) [PMID 15848144]; PRKN (BioGRID) [PMID 24244333, 32929329, 35256949, 35509820]; PRKRIP1 (IntAct) [PMID 28502770]; PRMT1 (BioGRID) [PMID 34728620]; PRP4K (IntAct/BioGRID) [PMID 23602568, 35271311]; PRPF19 (IntAct/BioGRID) [PMID 22939629, 26344197, 28502770, 28514442, 33961781]; PRPF3 (IntAct/BioGRID) [PMID 25849387, 28514442]; PRPF31 (BioGRID) [PMID 25849387, 26344197, 35831314]; PRPF4 (IntAct/BioGRID) [PMID 26344197, 26496610, 28514442, 35831314]; PRPF6 (IntAct/BioGRID) [PMID 10788320, 16723661, 22939629, 26344197, 27173435]; PRPF8 (IntAct/DIP/BioGRID/HPRD) [PMID 9774689, 15848144, 16723661, 17317632, 22939629, 23704370 and 9 more]; PSMC1 (IntAct) [PMID 24811749]; PSMC2 (IntAct/BioGRID) [PMID 22939629, 24811749]; PSMC3 (IntAct) [PMID 24811749]; PSMC4 (IntAct) [PMID 24811749]; PSMC5 (IntAct) [PMID 24811749]; PSMC6 (IntAct) [PMID 24811749]; PSMD11 (IntAct) [PMID 24811749]; PSMD12 (IntAct) [PMID 24811749]; PSMD13 (IntAct) [PMID 24811749].
SNRNP200 interacts with PSMD14 (IntAct) [PMID 24811749]; PSMD3 (IntAct) [PMID 24811749]; PSMD4 (IntAct) [PMID 24811749]; PSMD6 (IntAct) [PMID 24811749]; PSMD7 (IntAct) [PMID 24811749]; PSMD8 (IntAct) [PMID 24811749]; PSME3 (IntAct) [PMID 24811749]; PTEN (BioGRID) [PMID 31685992]; PTGES3 (BioGRID) [PMID 35271311]; PTK6 (IntAct/BioGRID) [PMID 31980649]; RAB27A (IntAct/BioGRID) [PMID 30833792]; RAB4B (IntAct/BioGRID) [PMID 26496610]; RANBP2 (BioGRID) [PMID 26344197]; RARA (BioGRID) [PMID 35831314]; RBM22 (IntAct) [PMID 28502770]; RBM33 (BioGRID) [PMID 35271311]; RBM39 (BioGRID) [PMID 16051665, 28302793, 35271311]; RBM42 (BioGRID) [PMID 35271311]; RBM45 (IntAct/BioGRID) [PMID 26979993]; RBM48 (IntAct) [PMID 33509932]; RBM5 (BioGRID) [PMID 22569250]; RBM6 (BioGRID) [PMID 35271311]; RBM8A (IntAct/BioGRID) [PMID 28502770, 35271311]; RBMX2 (IntAct) [PMID 33509932]; RC3H1 (BioGRID) [PMID 26170170, 30209976].
SNRNP200 interacts with RC3H2 (BioGRID) [PMID 30209976]; RCHY1 (BioGRID) [PMID 34091597]; RECQL4 (BioGRID) [PMID 29229926]; RICTOR (BioGRID) [PMID 35973513]; RIGI (BioGRID) [PMID 32513696]; RIN3 (IntAct/BioGRID) [PMID 32552912]; RIOK1 (IntAct/BioGRID) [PMID 21081503, 27173435]; RNF113A (IntAct/BioGRID) [PMID 22365833, 33509932, 34686315, 35819319]; RNF123 (BioGRID) [PMID 29676528]; RNF2 (BioGRID) [PMID 24457600]; RNF4 (BioGRID) [PMID 29180619]; RNF40 (BioGRID) [PMID 35271311]; RNPS1 (IntAct/BioGRID) [PMID 17353931]; RNU11 (BioGRID) [PMID 15146077]; RNU12 (BioGRID) [PMID 15146077]; RNU4ATAC (BioGRID) [PMID 11971955]; RNU6ATAC (BioGRID) [PMID 11971955]; RO60 (BioGRID) [PMID 35831314]; RPA1 (BioGRID) [PMID 24332808]; RPA2 (BioGRID) [PMID 24332808]; RPA3 (BioGRID) [PMID 24332808]; RPL11 (BioGRID) [PMID 35831314]; RPN1 (IntAct) [PMID 24811749]; RPN2 (IntAct) [PMID 24811749]; RPTOR (BioGRID) [PMID 25940091].
SNRNP200 interacts with RRP1B (IntAct) [PMID 20926688]; RUFY1 (BioGRID) [PMID 36282215]; RUVBL1 (BioGRID) [PMID 28561026]; RUVBL2 (BioGRID) [PMID 28561026, 35271311]; SART1 (IntAct/BioGRID) [PMID 16723661, 26344197]; SART3 (BioGRID) [PMID 35831314]; SCNM1 (IntAct) [PMID 33509932]; SEM1 (IntAct) [PMID 24811749]; SETDB1 (BioGRID) [PMID 35831314]; SF3A1 (BioGRID) [PMID 22939629, 35271311, 35831314]; SF3A2 (IntAct/BioGRID) [PMID 17332742, 26344197, 35271311, 35831314]; SF3A3 (BioGRID) [PMID 26344197, 35831314]; SF3B1 (IntAct/BioGRID/HPRD) [PMID 15848144, 22939629, 26344197, 33509932, 35271311]; SF3B2 (IntAct/BioGRID) [PMID 22365833, 25849387, 33509932, 35831314]; SF3B3 (IntAct/BioGRID/HPRD) [PMID 15848144, 22939629, 25849387, 33509932]; SF3B4 (IntAct/BioGRID) [PMID 33509932, 35831314]; SF3B5 (IntAct) [PMID 33509932]; SF3B6 (IntAct) [PMID 33509932]; SFPQ (HPRD) [PMID 12403470, 15848144]; SIN3A (BioGRID) [PMID 35831314]; SIRT6 (BioGRID) [PMID 24169447]; SIRT7 (BioGRID) [PMID 22586326]; SLC7A6OS (BioGRID) [PMID 28561026]; SLU7 (IntAct) [PMID 28502770]; SMAD2 (IntAct) [PMID 20195357].
SNRNP200 interacts with SMC1A (BioGRID) [PMID 31010829]; SMC3 (BioGRID) [PMID 31010829]; SMNDC1 (BioGRID/HPRD) [PMID 11331595]; SMU1 (IntAct/BioGRID) [PMID 27173435]; SNCA (IntAct/BioGRID) [PMID 26496610]; SNIP1 (IntAct/BioGRID) [PMID 30404004, 33509932]; SNRNP40 (IntAct/BioGRID) [PMID 9774689, 16723661, 17353931, 22939629, 26186194, 26344197 and 7 more]; SNRNP70 (BioGRID) [PMID 22939629, 29802200, 35831314]; SNRPA (BioGRID) [PMID 35271311, 35831314]; SNRPA1 (IntAct/BioGRID/HPRD) [PMID 15848144, 22939629, 26344197, 28502770, 35831314]; SNRPB (IntAct/BioGRID/HPRD) [PMID 12403470, 17353931, 22939629, 28502770, 33509932, 33961781 and 1 more]; SNRPB2 (IntAct/BioGRID) [PMID 22939629, 28502770, 35271311]; SNRPC (BioGRID) [PMID 35271311]; SNRPD1 (IntAct/BioGRID) [PMID 22939629, 26344197, 28502770, 33509932]; SNRPD2 (IntAct/BioGRID) [PMID 22939629, 26344197, 28502770, 33509932, 35271311]; SNRPD3 (IntAct/BioGRID) [PMID 22939629, 26344197, 28502770, 33509932, 33961781]; SNRPE (IntAct/BioGRID) [PMID 26344197, 28502770, 28514442, 33509932, 33961781]; SNRPF (IntAct/BioGRID) [PMID 28502770, 28514442, 33509932, 33961781, 35271311]; SNRPG (IntAct/BioGRID) [PMID 28502770, 28514442, 33509932, 33961781]; SNRPGP15 (IntAct) [PMID 28514442]; SNRPN (IntAct/BioGRID) [PMID 28514442, 33961781]; SNW1 (IntAct/BioGRID) [PMID 12840015, 20467437, 25849387, 26344197, 28502770, 33509932 and 1 more]; SPDL1 (BioGRID) [PMID 30258100]; SREK1 (HPRD) [PMID 12403470]; SRPK2 (IntAct/BioGRID) [PMID 32707033].
SNRNP200 interacts with SRRM1 (IntAct/BioGRID) [PMID 16159877, 33509932]; SRRM2 (IntAct/BioGRID) [PMID 26344197, 28502770, 33509932]; SRSF1 (BioGRID/HPRD) [PMID 15848144, 22939629]; SSRP1 (BioGRID) [PMID 35271311]; STAG1 (BioGRID) [PMID 31010829]; STAG2 (BioGRID) [PMID 31010829]; STAU1 (BioGRID) [PMID 23125841, 30948266]; STIP1 (BioGRID) [PMID 33239621]; STK4 (IntAct) [PMID 23386615]; SUMO2 (BioGRID) [PMID 32786267]; SUPT5H (BioGRID) [PMID 35271311]; SUZ12 (BioGRID) [PMID 24457600]; SYF2 (IntAct) [PMID 28502770]; TAF15 (BioGRID) [PMID 29884807]; TARDBP (BioGRID) [PMID 20020773]; TCEA1 (BioGRID) [PMID 17643375]; TCOF1 (HPRD) [PMID 15848144]; TFAP4 (BioGRID) [PMID 26344197]; TFIP11 (BioGRID) [PMID 35831314]; THOC6 (BioGRID) [PMID 22939629]; THRAP3 (BioGRID) [PMID 35831314]; TIPARP (BioGRID) [PMID 35439318]; TIRAP (IntAct/BioGRID) [PMID 21903422]; TMPO (BioGRID) [PMID 28902428]; TNPO1 (BioGRID) [PMID 35831314].
SNRNP200 interacts with TOP1 (IntAct/BioGRID/HPRD) [PMID 15848144, 35271311]; TOP2A (HPRD) [PMID 15848144]; TOP2B (BioGRID) [PMID 22939629]; TRA2B (BioGRID) [PMID 35831314]; TRIM28 (BioGRID) [PMID 29955894]; TRIM31 (BioGRID) [PMID 34650049]; TRIM67 (BioGRID) [PMID 36215168]; TSC22D1 (BioGRID) [PMID 22863883]; TSSC4 (IntAct/BioGRID) [PMID 26186194, 28514442, 28561026, 33961781]; TTC27 (BioGRID) [PMID 26472760, 33961781]; TUBA1B (BioGRID) [PMID 22939629, 35831314]; TUBB (BioGRID) [PMID 22939629, 35831314]; TUBB4B (BioGRID) [PMID 35831314]; TXN (IntAct) [PMID 34237247]; TXNL4A (BioGRID) [PMID 33961781]; U2AF2 (BioGRID/HPRD) [PMID 12403470, 22939629, 26641092, 35831314]; UBE2I (BioGRID) [PMID 19596686]; UBE2M (BioGRID) [PMID 28581483]; UBE2O (BioGRID) [PMID 36273042]; UBQLN2 (IntAct) [PMID 24811749]; UBR4 (BioGRID) [PMID 22939629, 35831314]; UBR5 (BioGRID) [PMID 35831314]; UFL1 (BioGRID) [PMID 32807901]; USB1 (IntAct/BioGRID) [PMID 28514442]; USP10 (BioGRID) [PMID 32382008].
SNRNP200 interacts with USP11 (BioGRID) [PMID 36490346]; USP14 (BioGRID) [PMID 30425250]; USP19 (BioGRID) [PMID 23500468]; USP34 (BioGRID) [PMID 22863883]; USP37 (BioGRID) [PMID 26299517]; USP39 (IntAct/BioGRID) [PMID 19615732]; USP7 (BioGRID) [PMID 36243803]; USP9X (BioGRID) [PMID 22939629, 35831314]; VARS1 (BioGRID) [PMID 35831314]; VCAM1 (IntAct/BioGRID) [PMID 19738201, 22623428]; VHL (IntAct/BioGRID) [PMID 17353931, 35205757]; VIRMA (BioGRID) [PMID 22939629, 29507755]; WAPL (BioGRID) [PMID 31010829]; WASHC4 (BioGRID) [PMID 22863883]; WBP4 (IntAct/BioGRID) [PMID 28838205, 35241646]; WDHD1 (BioGRID) [PMID 22863883]; WDR5 (BioGRID) [PMID 33022573]; WDR76 (BioGRID) [PMID 31353912]; WWOX (BioGRID) [PMID 24550385]; WWP2 (BioGRID) [PMID 31048545]; XAB2 (IntAct/BioGRID) [PMID 26344197, 28502770]; XRCC4 (BioGRID) [PMID 35831314]; XRCC6 (BioGRID) [PMID 30585729]; YAP1 (BioGRID) [PMID 30472188]; YBX1 (IntAct/BioGRID) [PMID 22939629, 23986595].
SNRNP200 interacts with YEATS2 (BioGRID) [PMID 22939629]; YWHAB (IntAct/HPRD) [PMID 15324660, 17353931]; YWHAG (IntAct/BioGRID/HPRD) [PMID 15324660, 17353931]; ZBTB10 (BioGRID) [PMID 22939629]; ZBTB2 (BioGRID) [PMID 33301849]; ZBTB46 (IntAct/BioGRID) [PMID 28514442]; ZC3H18 (BioGRID) [PMID 29298432]; ZDHHC5 (IntAct) [PMID 31402609]; ZGPAT (BioGRID) [PMID 28878014]; ZMYND11 (BioGRID) [PMID 25263594]; ZNF746 (BioGRID) [PMID 25315684]; ZNHIT2 (BioGRID) [PMID 28561026]; ZRANB1 (BioGRID) [PMID 35944360].
SNRNP200 is in a complex with ABCF2 (CORUM) [PMID 12840015]; ACIN1 (CORUM) [PMID 12226669]; ALYREF (CORUM) [PMID 11991638, 12226669]; AQR (CORUM) [PMID 11991638, 12226669]; BCAS2 (CORUM) [PMID 12226669]; BUD13 (CORUM) [PMID 12226669]; BUD31 (CORUM) [PMID 12226669]; CACTIN (CORUM) [PMID 11991638, 12226669]; CD2BP2 (CORUM) [PMID 12226669]; CDC40 (CORUM) [PMID 11991638, 12226669]; CDC5L (CORUM) [PMID 11991638, 12226669, 12840015]; CDK12 (CORUM) [PMID 12226669]; CFAP20 (CORUM) [PMID 12226669]; CIRBP (CORUM) [PMID 12226669]; CPSF6 (CORUM) [PMID 12226669]; CRNKL1 (CORUM) [PMID 11991638, 12226669]; CTNNBL1 (CORUM) [PMID 12226669]; CWC15 (CORUM) [PMID 11991638, 12226669]; CWC22 (CORUM) [PMID 11991638, 12226669]; CWC27 (CORUM) [PMID 11991638]; DDB1 (CORUM) [PMID 12840015]; DDX17 (CORUM) [PMID 12226669]; DDX23 (IntAct/CORUM) [PMID 11991638, 12226669, 12840015, 14681455, 26912367, 30765414 and 1 more]; DDX39B (CORUM) [PMID 12226669]; DDX3X (CORUM) [PMID 12226669].
SNRNP200 is in a complex with DDX41 (CORUM) [PMID 11991638, 12226669]; DDX46 (CORUM) [PMID 12226669]; DDX5 (CORUM) [PMID 11991638, 12226669]; DHX15 (CORUM) [PMID 12226669]; DHX16 (CORUM) [PMID 12226669]; DHX35 (CORUM) [PMID 11991638]; DHX38 (CORUM) [PMID 11991638, 12226669]; DHX8 (CORUM) [PMID 11991638, 12226669]; DHX9 (CORUM) [PMID 12226669]; DNAJC8 (CORUM) [PMID 12226669]; EEF1A1 (CORUM) [PMID 12840015]; EEF1G (CORUM) [PMID 12840015]; EFTUD2 (IntAct/CORUM) [PMID 11991638, 12226669, 12840015, 14681455, 26912367, 30765414 and 1 more]; EIF4A3 (CORUM) [PMID 11991638, 12226669]; ESS2 (CORUM) [PMID 11991638, 12226669]; FRG1 (CORUM) [PMID 11991638]; GPATCH1 (CORUM) [PMID 11991638]; HNRNPA1 (CORUM) [PMID 11991638]; HNRNPA2B1 (CORUM) [PMID 11991638]; HNRNPA3 (CORUM) [PMID 11991638]; HNRNPC (CORUM) [PMID 11991638]; HNRNPF (CORUM) [PMID 11991638]; HNRNPH1 (CORUM) [PMID 11991638]; HNRNPK (CORUM) [PMID 11991638]; HNRNPM (CORUM) [PMID 11991638].
SNRNP200 is in a complex with HNRNPR (CORUM) [PMID 11991638]; HNRNPU (CORUM) [PMID 11991638, 12840015]; HSPA5 (CORUM) [PMID 12840015]; HTATSF1 (CORUM) [PMID 12226669]; IGF2BP3 (CORUM) [PMID 12226669]; IK (CORUM) [PMID 12226669]; ISY1 (CORUM) [PMID 11991638, 12226669]; LSM2 (IntAct/CORUM) [PMID 11991638, 12226669, 14681455, 26912367, 30765414, 30975767]; LSM3 (IntAct/CORUM) [PMID 11991638, 12226669, 14681455, 26912367, 30765414, 30975767]; LSM4 (IntAct/CORUM) [PMID 12226669, 14681455, 26912367, 30765414, 30975767]; LSM5 (IntAct) [PMID 14681455, 26912367, 30765414, 30975767]; LSM6 (IntAct/CORUM) [PMID 12226669, 14681455, 26912367, 30765414, 30975767]; LSM7 (IntAct/CORUM) [PMID 12226669, 14681455, 26912367, 30765414, 30975767]; LSM8 (IntAct) [PMID 14681455, 26912367, 30765414, 30975767]; LUC7L3 (CORUM) [PMID 12226669]; MAGOH (CORUM) [PMID 11991638, 12226669]; MATR3 (CORUM) [PMID 12840015]; MFAP1 (CORUM) [PMID 12226669]; MOV10 (CORUM) [PMID 12226669]; MSH2 (CORUM) [PMID 12840015]; MTREX (CORUM) [PMID 11991638, 12226669]; NCBP1 (CORUM) [PMID 12226669]; NCBP2 (CORUM) [PMID 12226669]; NUDT21 (CORUM) [PMID 12226669]; PABPC1 (CORUM) [PMID 11991638, 12226669].
SNRNP200 is in a complex with PAXBP1 (CORUM) [PMID 12226669]; PFKL (CORUM) [PMID 12840015]; PLRG1 (CORUM) [PMID 11991638, 12226669]; PNN (CORUM) [PMID 11991638]; PPIE (CORUM) [PMID 11991638, 12226669]; PPIH (CORUM) [PMID 12226669]; PPIL1 (CORUM) [PMID 11991638, 12226669]; PPIL2 (CORUM) [PMID 12226669]; PPIL3 (CORUM) [PMID 11991638, 12226669]; PPM1G (CORUM) [PMID 12226669]; PPWD1 (CORUM) [PMID 11991638, 12226669]; PRP4K (CORUM) [PMID 11991638, 12226669]; PRPF18 (CORUM) [PMID 12226669]; PRPF19 (CORUM) [PMID 11991638, 12226669]; PRPF3 (CORUM) [PMID 12226669]; PRPF31 (IntAct/CORUM) [PMID 12226669, 14681455, 26912367, 30765414, 30975767]; PRPF4 (IntAct/CORUM) [PMID 12226669, 14681455, 26912367, 30765414, 30975767]; PRPF40A (CORUM) [PMID 12226669]; PRPF6 (IntAct/CORUM) [PMID 11991638, 12226669, 14681455, 26912367, 30765414, 30975767]; PRPF8 (IntAct/CORUM) [PMID 11991638, 12226669, 12840015, 14681455, 26912367, 30765414 and 1 more]; PUF60 (CORUM) [PMID 12226669]; RALY (CORUM) [PMID 11991638]; RBM15 (CORUM) [PMID 12226669]; RBM17 (CORUM) [PMID 12226669]; RBM22 (CORUM) [PMID 11991638, 12226669].
SNRNP200 is in a complex with RBM25 (CORUM) [PMID 12226669]; RBM39 (CORUM) [PMID 12226669]; RBM42 (IntAct) [PMID 14681455, 26912367, 30765414, 30975767]; RBM8A (CORUM) [PMID 11991638, 12226669]; RBMX (CORUM) [PMID 11991638]; RNPS1 (CORUM) [PMID 12226669]; SART1 (IntAct/CORUM) [PMID 11991638, 12226669, 14681455, 26912367, 30765414, 30975767]; SF1 (CORUM) [PMID 12226669]; SF3A1 (CORUM) [PMID 11991638, 12226669]; SF3A2 (CORUM) [PMID 11991638, 12226669]; SF3A3 (CORUM) [PMID 11991638, 12226669]; SF3B1 (CORUM) [PMID 11991638, 12226669]; SF3B2 (CORUM) [PMID 11991638, 12226669]; SF3B3 (CORUM) [PMID 11991638, 12226669]; SF3B4 (CORUM) [PMID 12226669]; SF3B6 (CORUM) [PMID 12226669]; SFPQ (CORUM) [PMID 12840015]; SLU7 (CORUM) [PMID 11991638, 12226669]; SMNDC1 (CORUM) [PMID 12226669]; SMU1 (CORUM) [PMID 12226669]; SNRNP27 (IntAct/CORUM) [PMID 12226669, 14681455, 26912367, 30765414, 30975767]; SNRNP40 (IntAct/CORUM) [PMID 11991638, 12226669, 14681455, 26912367, 30765414, 30975767]; SNRNP70 (CORUM) [PMID 12226669]; SNRPA (IntAct/CORUM) [PMID 12226669, 14681455, 26912367, 30765414, 30975767]; SNRPA1 (CORUM) [PMID 11991638, 12226669].
SNRNP200 is in a complex with SNRPB (IntAct/CORUM) [PMID 11991638, 12226669, 14681455, 26912367, 30765414, 30975767]; SNRPB2 (CORUM) [PMID 11991638, 12226669]; SNRPC (CORUM) [PMID 12226669]; SNRPD1 (IntAct/CORUM) [PMID 11991638, 12226669, 14681455, 26912367, 30765414, 30975767]; SNRPD2 (IntAct/CORUM) [PMID 11991638, 12226669, 14681455, 26912367, 30765414, 30975767]; SNRPD3 (IntAct/CORUM) [PMID 11991638, 12226669, 14681455, 26912367, 30765414, 30975767]; SNRPE (IntAct/CORUM) [PMID 11991638, 12226669, 14681455, 26912367, 30765414, 30975767]; SNRPF (IntAct/CORUM) [PMID 11991638, 12226669, 14681455, 26912367, 30765414, 30975767]; SNRPG (IntAct/CORUM) [PMID 11991638, 12226669, 14681455, 26912367, 30765414, 30975767]; SNU13 (IntAct/CORUM) [PMID 12226669, 14681455, 26912367, 30765414, 30975767]; SNW1 (CORUM) [PMID 11991638, 12226669, 12840015]; SPEN (CORUM) [PMID 12226669]; SRRM1 (CORUM) [PMID 11991638, 12226669]; SRRM2 (CORUM) [PMID 11991638, 12226669]; SRRT (CORUM) [PMID 12226669]; SRSF1 (CORUM) [PMID 11991638, 12226669]; SRSF11 (CORUM) [PMID 12226669]; SRSF2 (CORUM) [PMID 12226669]; SRSF3 (CORUM) [PMID 12226669]; SRSF4 (CORUM) [PMID 12226669]; SRSF5 (CORUM) [PMID 12226669]; SRSF6 (CORUM) [PMID 12226669]; SRSF7 (CORUM) [PMID 12226669]; SRSF9 (CORUM) [PMID 12226669]; SYF2 (CORUM) [PMID 11991638, 12226669].
SNRNP200 is in a complex with SYNCRIP (CORUM) [PMID 11991638]; TCERG1 (CORUM) [PMID 12226669]; TFIP11 (CORUM) [PMID 11991638, 12226669]; THOC1 (CORUM) [PMID 12226669]; THOC2 (CORUM) [PMID 12226669]; THOC3 (CORUM) [PMID 12226669]; THOC5 (CORUM) [PMID 12226669]; THOC6 (CORUM) [PMID 12226669]; THOC7 (CORUM) [PMID 12226669]; TRA2B (CORUM) [PMID 12226669]; TRIR (CORUM) [PMID 12226669]; TUBB (CORUM) [PMID 12840015]; TXNL4A (IntAct/CORUM) [PMID 12226669, 14681455, 26912367, 30765414, 30975767]; U2AF1 (CORUM) [PMID 11991638, 12226669]; U2AF2 (CORUM) [PMID 12226669]; U2SURP (CORUM) [PMID 12226669]; UBR5 (CORUM) [PMID 12840015]; USP39 (IntAct/CORUM) [PMID 12226669, 14681455, 26912367, 30765414, 30975767]; VIRMA (CORUM) [PMID 12226669]; WBP11 (CORUM) [PMID 12226669]; WDR83 (CORUM) [PMID 11991638]; WTAP (CORUM) [PMID 12226669]; XAB2 (CORUM) [PMID 11991638, 12226669]; ZCCHC8 (CORUM) [PMID 11991638]; ZNF207 (CORUM) [PMID 12226669].